centrosome cycle (GO:0007098)
Drosophila melanogaster, FlyEnrichr library GO Biological Process GeneRIF

Set type: genes linked to the term through PubMed papers that mention both

Genes (14):
- ana1 (anastral spindle 1)
- ana2 (anastral spindle 2)
- asl (asterless)
- asp (abnormal spindle)
- Cep135 (Centrosomal protein 135kDa)
- cnn (centrosomin)
- Klp10A (Kinesin-like protein at 10A)
- mud (mushroom body defect)
- Plp (Pericentrin-like protein)
- polo (polo)
- SAK (Sak kinase)
- Sas-6 (Spindle assembly abnormal 6)
- slmb (supernumerary limbs)
- Wdr62 (WD repeat domain 62)
